# AT5G61590

Organism: Arabidopsis thaliana
Source: AGRIS AtRegNet

Confirmed direct targets, PMID 25533953 (2):
- VND7 (vascular related NAC-domain protein 7)
- IRX6 (COBRA-like extracellular glycosyl-phosphatidyl inositol-anchored protein family)
